Organism: Homo sapiens
Source: miEAA, miRPathDB WikiPathways mature

microRNAs (30):
hsa-miR-30a-5p, hsa-miR-1322, hsa-miR-376c-3p, hsa-miR-133a-5p, hsa-miR-7855-5p, hsa-miR-7975, hsa-miR-193b-3p, hsa-miR-155-5p, hsa-miR-330-3p, hsa-miR-215-5p, hsa-miR-542-3p, hsa-miR-21-5p, hsa-miR-31-5p, hsa-miR-6126, hsa-miR-92a-1-5p, hsa-miR-605-5p, hsa-miR-138-5p, hsa-miR-223-3p, hsa-miR-24-3p, hsa-miR-505-3p, hsa-miR-99a-3p, hsa-miR-192-5p, hsa-miR-34a-5p, hsa-miR-99b-3p, hsa-miR-6074,
hsa-miR-4747-3p, hsa-miR-638, hsa-miR-185-5p, hsa-miR-182-5p, hsa-miR-145-5p

microRNA set: DNA IR-damage and cellular response via ATR
